Organism: Homo sapiens
Source: ChEA3 tissue library, circulatory
Content: genes co-expressed with the factor in samples of this tissue

Co-expressed genes (299):
ZNF543, ZNF490, SLC10A1, ZNF780B, ZNF225, FAM110B, DNAH7, TAFA2, KCNIP4, RP11-454F8.2, FSD2, FBXW7, AMY2B, ZNF790, TSPAN19, ZNF772, DDX3P1, SLC1A6, ASXL3, OTUD7B, ZNF623, ZNF426, LPAR3, SLC35F5, ZNF252P,
CEP44, GCNT7, ZNF557, AC138517.6, ERICH3, NUGGC, ANK2, RP11-74M13.4, C8orf44, LCN15, STOX2, WDSUB1, NMNAT1, IGF1R, KRT8P44, ALDH6A1, C20orf144, GDAP2, GPR79P, ZNF234, TUNAR, ZNF568, DNAJB7, SLC1A2, ESRRB,
RP11-428G5.7, DPY19L1P1, TCEANC, LONP2, AC003989.3, HYKK, HEMK2, ZNF570, ZFX, PKD1L2, AC003989.4, ZNF844, MGA, GPR137C, PCDHA10, COL10A1, KIAA0825, ZNF549, ZSWIM1, HACE1, PLEKHA5, SEC14L5, ZNF250, C5, PCDHGB8P,
AKAP10, ZNF236, PRORSD1P, FAM106A, FBXL4, PANK1, PEX11A, GLRA1, CDHR3, MYH14, PP2D1, AVIL, DNM1P47, UBR2, NEK4P1, RAB39A, FERP1, USP29, EFCAB12, ZNF527, WNK3, ZNF674, ASB15, ZYG11B, ZNF717,
RMND5A, AL356289.1, ARIH1, STRN3, ULK4, KANSL1L, TM4SF20, METTL21EP, RPL31P58, MYO18A, RBMY2FP, CROCCP3, ADCY1, CHRM5, ZNF540, ADAM20, DHTKD1, ENPP7P12, RP11-290L1.4, TERB2, DOCK5, LRRD1, KNG1, GPRASP3, AC018463.4,
TRPM7, ELOBP4, RP11-379P1.4, PRSS8, PCSK2, ICA1L, RP11-43P5.1, ZNF106, UBE2Q2P4Y, UBE2Q2P5Y, SMAD4, NBEAP1, LGSN, ACVR2A, ZNF773, AP004289.1, CRB2, ASB18, NCOA2, ZNF451, CTD-2515H24.1, ZNF962P, RPL21P121, RABGAP1L, SEC14L3,
PCDHB11, ZNF224, BMS1P13, FOXI2, NOL9, ZNF333, SYT16, NPM1P11, ZNF671, LRRC7, OTUD6A, PEG3, RP11-252A24.2, KHDRBS2, USP12PX, NCAM1, ZNF808, CDC42P4, FAM9B, CEPT1, AL590762.6, AGBL3, STXBP4, SETP9, CLEC4C,
MSANTD1, ZNF788P, SLC25A51P3, SCGB2A2, RP11-428P16.3, PAK5, PTCD3, INSR, RP11-462B18.1, OSTCP1, BUB1B-PAK6, ARL6IP1P1, ZNF726, SUMO1P2, LRRC10, AC009065.1, CTD-2325K12.1, SETP16, L3MBTL4, TMEM116, ILDR2, PPM1K, CDC14B, ADARB2, TDRD3,
RP11-40G16.1, CTD-2060C23.1, ZNF546, RP11-244J10.1, RP11-613F7.1, VAX1, PIK3C3, SLX4IP, ZNF460, REEP1, SIGLEC14, TCP11L2, FAM120C, PCCA, RLIMP2, LDAF1, RAP2B, UBR3, RP5-961K14.2, CDC42P3, CYP2U1, TFAP4, AC136616.1, AC069542.1, PPP1R27,
NUTF2P2, RP11-863N1.4, SOCS6, CBX1P1, ZNF91, RPS11P6, USH2A, TMX2P1, AGBL2, BMS1P11, RP11-597D13.7, INPP5B, ZNF501, APOF, GPR61, RP11-244N20.7, EPS15, BCO2, SLC25A27, ADGRD2, CYP4F62P, PLA2G12A, TMEM150B, ACTBP7, CYP8B1,
EXOC6B, FYCO1, OR2B7P, IGKV2OR2-10, CEP97, RP11-176H8.1, RP11-108M11.3, PCDHGA6, UBAP1L, CTD-3105H18.14, DUSP19, FGF12, CPEB3, ZNF135, ZNF417, ZNF90P3, PPM1A, UBE2Q2P2, CTB-134H23.3, RP11-255B23.1, CTD-2583A14.10, RP11-15H20.8, DPPA2, BMS1P9, RP11-292B8.2,
KRT8P19, SLC35D4, MLIP, RP11-506H20.2, AC016582.2, ACOX1, RP11-37O16.8, TMEM260, CSPG4P11, SDHAP1, DLG2, LARGE1, AC008132.13, RIMBP3, CTD-2290C23.2, EXOC8, AC103563.7, OR2M1P, RP11-403I13.4, CTC-512J14.7, TULP4, TUB, ZNF555, OR1AB1P

Transcription factor: ZNF418 (zinc finger protein 418)
